Gene list: Posterior Capsule Opacification
Species: Homo sapiens
Database: Harmonizome dataset DisGeNET Gene-Disease Associations
Link: https://www.disgenet.org/browser/0/1/0/C1444680
Set type: disease
Association: gene-disease associations curated from genetic association studies
Measurement: genetic association by data aggregation from genome-wide association and other genetic association studies

Genes (14):
MAPK3, TNC, EGF, EGFR, MTOR, MMRN1, HSP90AA1, SFN, DSCC1, CCN2, ACTB, TGFB2, FN1, ELANE
